(+)-PD 128907 hydrochloride
Homo sapiens, Probes & Drugs

Targets (16):
- CHRM1 (cholinergic receptor muscarinic 1): biochemical pActivity 7.4
- CYP1A2 (cytochrome P450 family 1 subfamily A member 2): biochemical pActivity 4.45
- CYP2D6 (cytochrome P450 family 2 subfamily D member 6 (gene/pseudogene)): biochemical pActivity 4.55
- CYP3A4 (cytochrome P450 family 3 subfamily A member 4): biochemical pActivity 4.9
- DRD2 (dopamine receptor D2): biochemical pActivity 7.38; cellular pActivity 7.55
- DRD3 (dopamine receptor D3): biochemical pActivity 8.74; cellular pActivity 8.77
- DRD4 (dopamine receptor D4): cellular pActivity 7.18
- HTR1A (5-hydroxytryptamine receptor 1A): biochemical pActivity 5.78
- LEF: biochemical pActivity 4.9
- LMNA (lamin A/C): biochemical pActivity 5.2
- MAPK1 (mitogen-activated protein kinase 1): biochemical pActivity 4.6
- NFO: biochemical pActivity 5.25
- NPSR1 (neuropeptide S receptor 1): biochemical pActivity 5.75
- OPRM1 (opioid receptor mu 1): cellular pActivity 4.44
- TP53 (tumor protein p53): biochemical pActivity 5.5
- TSHR (thyroid stimulating hormone receptor): biochemical pActivity 5.3
